metanephric part of ureteric bud development
Macaca mulatta, Gene Ontology annotations

The development of the portion of the ureteric bud tube that contributes to the morphogenesis of the metanephros.

Identifier: GO:0035502
Parent terms: is a tube development; is a animal gross anatomical part developmental process; part of ureteric bud development; part of metanephros morphogenesis
Aspect: biological process
Evidence codes: IEA electronic annotation

Genes annotated directly (3):
- FOXJ1 (forkhead box J1): involved in, IEA
- PKD2 (polycystin 2, transient receptor potential cation channel): involved in, IEA
- CALB1 (calbindin 1): involved in, IEA
